# BIOCARTA_CDC25_PATHWAY

Organism: Homo sapiens
Source: MSigDB 2026.2.Hs, BioCarta pathways

cdc25 and chk1 Regulatory Pathway in response to DNA damage

Members (9):
- ATM (ATM serine/threonine kinase)
- CDC25A (cell division cycle 25A)
- CDC25B (cell division cycle 25B)
- CDC25C (cell division cycle 25C)
- CDK1 (cyclin dependent kinase 1)
- CHEK1 (checkpoint kinase 1)
- MYT1 (myelin transcription factor 1)
- WEE1 (WEE1 G2 checkpoint kinase)
- YWHAH (tyrosine 3-monooxygenase/tryptophan 5-monooxygenase activation protein eta)
